LINC00926
Homo sapiens, Enrichr library lncHUB lncRNA Co-Expression

Set type: genes whose expression correlates most with the named gene across public RNA-seq samples
Resource: https://amp.pharm.mssm.edu/lnchub/

Genes (100):
TBC1D10C, MPO, CR2, CTSG, CST7, TLR10, NTNG2, WAS, CD19, RCSD1, ARRDC5, PRSS57, RNASE2, RNASE3, FCRL1, PARP15, SP140, CD180, AZU1, PLEK, CXorf65, CD53, INPP5D, ARHGEF1, SYNE3,
ARHGAP30, PTPRC, RFX8, RIPOR2, CTSW, PTPN6, STAB1, TMC8, IL16, WDFY4, PEAK3, TNFRSF13C, HVCN1, VAV1, JAK3, ARHGAP25, NCKAP1L, BTK, DOCK2, FMNL1, PARVG, BLK, HSH2D, TXK, DOK3,
ARMH1, CD37, P2RX5, CLEC11A, LY9, S1PR4, NLRC3, ZC3H12D, STK17B, MS4A1, CSF3R, AGAP9, GMIP, FCER2, CD22, TRAF3IP3, AKNA, LINGO3, LYL1, MAP4K1, BIN2, GFI1, EVI2B, RASAL3, CLEC2D,
PAX5, DENND3, NDST2, C16orf54, FCMR, P2RY8, TAGAP, SNX20, RAB44, CD48, ATG16L2, IKZF1, ARHGAP9, RAC2, RASGRP2, LIMD2, CORO1A, SLAMF6, CNTRL, GP1BA, NCF4, ACAP1, CNR2, PATL2, ELANE
